# obsolete L-amino acid metabolic process

Organism: Canis lupus familiaris
Source: Gene Ontology annotations
Aspect: biological process
Evidence codes: IEA electronic annotation

OBSOLETE. The chemical reactions and pathways involving an L-amino acid.

Genes annotated directly (3):
- CBS (cystathionine beta-synthase): involved in, IEA
- GOT1 (glutamic-oxaloacetic transaminase 1): involved in, IEA
- MTRR (5-methyltetrahydrofolate-homocysteine methyltransferase reductase): involved in, IEA

Identifier: GO:0170033
Synonyms: L-alpha-amino acid metabolism; L-amino acid metabolism
